FU97
Homo sapiens, Harmonizome dataset COSMIC Cell Line Gene Mutation Profiles

Set type: cell line
Association: gene-cell line associations by mutation of gene in cell line
Measurement: gene mutation by data aggregation

Genes (735):
GABPA, RASAL1, CSNK2A2, ISL2, PITPNB, CGB2, NUP42, HAPLN3, CPED1, GARRE1, ATL3, TOGARAM1, NNT, TMC7, GLI2, DISP3, GALR1, PGBD4, SCRN2, PER1, RANBP2, NHSL1, GRIN3A, SCN3A, CD74,
SLC30A5, SPATA31A6, SLC12A3, ADRA2C, IL1RAP, THAP9, PRG4, GSTA1, KLHL22, RSF1, PDZD2, HLX, P3H3, MUC7, PATJ, CALCRL, NLRP13, TCF21, ZNF470, ZBTB46, TCEAL5, EXOSC5, FER, CIT, DCLK1,
TTN, PKHD1L1, UTRN, GFM2, GUCY2D, GIPC3, ALG5, NRN1, SLC22A25, CCDC144A, TRIB3, TICAM1, BBS9, CAPN1, LAMP2, ANK2, FLG, PCM1, HTR5A, TAGAP, PTPN9, DNAH5, AP3D1, MYO1D, HCN3,
NEB, LGI2, ZBTB21, ABCF3, BIVM, BLOC1S6, TRPV3, ENPP5, LIN7C, RUFY1, PRKCQ, MAML1, NAXD, EPN1, SIRPG, XAGE3, PDHA1, ELMOD3, MDS2, KBTBD2, RCSD1, PRB1, GGA1, ST14, FSIP2,
PAXIP1, CDHR5, WSB1, RSL24D1, TCF23, LRFN5, KITLG, GSTM5, OR51F2, KDM5B, GNAZ, SAMD9, IFT46, KAZN, AHNAK2, MED13L, KHDRBS2, SIM1, AP1S3, TTF1, MED29, YEATS2, COL19A1, CPNE3, GPR83,
UQCRC1, PRSS16, COL6A6, SI, DNAH1, TKT, NR0B1, GNPTAB, SGCD, LILRB3, RBM45, RGS12, FAM170A, NKG7, EGFLAM, GTF2H1, TFPT, SLC18A2, HEATR5B, LRP8, SH3TC1, BCAT1, FGF6, UGGT2, CYP1B1,
SEC31A, PRKD1, TCP10L2, GPR37, APC, MAP1B, DST, AMER2, CNTNAP2, DDX60L, SLC7A9, OTUD7B, ZNF160, FREM2, RNASEL, HLA-B, NKTR, SLC5A2, ZNF804A, BIN2, OR10T2, EWSR1, DNAH6, ZNF253, DDX3X,
PCDH7, AP1M1, TOR1AIP1, OR4P4, FCHSD2, CPZ, DHX37, CNTN1, CCDC15, KTN1, PIP4K2B, PNLIP, UNC80, OR8H3, CEMIP, ITGB3, GRM1, SNIP1, GPAM, CYP2C19, KIAA1755, CEP295, GANC, RPAP2, NR5A2,
ATF7IP, IQCN, P2RX7, ATG7, GYS2, SVEP1, ITGB4, RFLNB, NKX6-1, TFAP2C, PCNT, KCNB2, FAM171A1, TMPRSS11F, PLEKHA5, NTF4, TOP1MT, GJA1, CPNE8, APOB, CCDC144CP, TTLL13, CR2, SCLT1, BIRC2,
KATNAL1, PKD1L3, APC2, RBM34, HLA-F, OR5K4, BOC, DNM1, SH2B2, ZNF366, ZNF653, FAT4, ELP4, TTC17, ZNF418, MGAM, CCDC191, MICAL2, SOX13, TFPI2, AHNAK, TAS2R9, LRRC43, CAPN7, LENG1,
SLC34A2, DLL4, COL6A5, ALX1, APBB2, SEMA3D, SNX22, CELSR1, SPTA1, PGGT1B, PACS1, HYDIN, ELFN2, MAP9, CHCHD3, NLRP12, UNC45B, MLH3, B3GAT2, LRRK2, EML3, NDST2, HHAT, CRISPLD2, SCAF8,
ERO1B, H2BC8, OR6N1, SACS, TAAR8, AK9, ENPP1, MAGEE1, CACNA1G, SLC39A6, AMOTL1, GMNC, GABRR1, EPB41L1, GJC1, USP6, CRHR1, CRYGA, SLC9A9, CFAP45, BMP2K, ABCA6, NOSTRIN, PLPPR5, RER1,
ATP13A4, USP10, IGHMBP2, SLCO1C1, ZBTB41, SLC6A5, AUTS2, SLC24A4, VMP1, SHROOM3, MUC4, PDE5A, SLITRK1, VN2R1P, HSPG2, NCKAP5, PCDHA1, MPDZ, AKAP4, PLXNA1, EPHA7, ALB, RELL1, HIP1, GRM5,
FOXD4L1, SMC4, MRGPRD, ABCA13, SAMD9L, BUB1, CLEC4F, FBXO30, CABS1, SLC26A8, ZBTB20, ZNF827, PCDH15, IL7R, HAPLN1, ICE1, ZNF521, EIF4B, OR5H15, CACUL1, AMBN, POLD3, LIMK2, SMAD5-AS1, RNF213,
CHPF, MAP10, ZBTB1, SEMA3C, ITPKB, SLC26A11, USH2A, CSMD3, FAM184A, NKX3-1, CSMD1, STK4, ZNF713, HMCN1, SPAG4, LSM2, GCNT3, TRIP12, CD28, CRNN, ZZZ3, ALPK1, HIF1A, HSPBP1, TENM2,
ZBTB24, PSG6, NOTCH3, PCDH19, TTC21B, CPLX1, VCX3A, ADAR, NXPH2, RECQL5, MUC6, UBXN11, PAICS, RIPK2, DDOST, ERCC8, PROKR1, KCNT2, ADCY2, CYP7A1, SMOC2, AMOTL2, CDH11, HAUS5, LUC7L,
CCHCR1, SYCP2, TLR9, APOL4, CDH8, VAV1, KIR2DL3, FASN, ACACB, APBB3, MPND, SLC22A8, SUSD2, SASS6, ZFPM2, BBS1, PZP, CFAP58, MIPOL1, ZP4, HERC2, RBM6, RAP1B, LBP, NFATC3,
ASGR1, GSTCD, APOA4, MGAT4C, ALCAM, TRPM7, DCAF11, SLC1A6, PTGR3, ARHGEF4, CHD3, GYS1, FGF20, HDAC6, MIP, TP53, OR10K2, LRP1B, SLCO3A1, IFT80, POU1F1, NXF1, ADGRV1, ZNF254, NTRK1,
UBE4B, VPS13D, FLG2, REPS2, RRP9, COLGALT2, OR4L1, LRTM2, CELSR2, CTNNA3, ACSM4, OR2M5, TRIM64C, CAPN9, PXDN, RHAG, ZNF486, ZBTB7A, RPGR, KLHL15, LRP3, CCDC74B, MINDY2, ASCC2, DLG5,
IGSF10, SLC9A2, USP38, OGN, ARHGAP25, LRP5, NOX4, TRIOBP, OR2L13, KIF2B, ASPH, HLA-C, ZNF512B, LONP2, TAF1L, FCGBP, CELA2B, GNAO1, PSG1, PPP4R4, CEP95, DMP1, FAM53B, ADCY8, SDK2,
SERPINB13, IRF8, LNX2, DNAH7, COL11A1, BAHCC1, CDH13, FANCM, SLC36A4, PCDHA4, MACF1, OOSP2, RBP3, USP21, THEM5, RECK, FASTKD3, LRRCC1, CC2D2A, FLT3LG, MAP3K21, KPNA4, HIC1, TASOR, LRRN1,
DSPP, SLC35G5, CHST11, SLC35A1, TTC14, FGD1, POTEH, DEFB129, CACNA1C, DDT, GATAD2A, UGT2B28, LIPF, LRRC15, RC3H2, EVPL, ATP6V0A4, GIGYF2, PAK2, SANBR, TNK2, STAB1, XIRP2, CADPS2, NPY4R,
GAPVD1, GLI3, ITPKC, ZNF98, RANGRF, KLK15, ARHGAP28, TTC6, OCIAD1, TOM1, RFX6, PDE1C, TRIM37, COL24A1, RNF115, MYO1E, ANPEP, PTPRR, EIF4A2, RAD17, C7, PPBP, KAT2B, TRIM47, OR4E2,
VDAC1, NSD3, ANO4, CD248, CPAP, NAF1, MCM10, LRRIQ1, RAD51D, AKAP6, DMTF1, NCAN, PAX7, OTOL1, TRMT11, FBN3, LAMC2, CLCN1, CCNYL2, SELENOI, MSL3, SRCAP, SCNN1D, SELENOM, THUMPD3,
OR2T6, DSCAM, STAG1, ZSWIM5, ZNF207, USP42, FBXL2, MAP3K4, BLM, OTC, RYR2, IFT38, BCAR1, NSMAF, CELSR3, ITGB5, PAGE5, SPATA4, SREBF1, FILIP1L, SEMA5A, TAFA5, EFS, DNAH8, VAT1,
FNDC7, OR7A10, IL19, ZNF33A, PRORP, SLC9C1, AMIGO3, STS, ZNF274, TMTC4, SPATA31D4, ACAP2, ANKIB1, PABPC3, KCNJ5, CIITA, NLRP5, TM6SF2, VPS13B, BAIAP2L1, MRPL46, SPATA31D1, SNX17, ATF1, NEFH,
GFOD2, CDH4, TRPC7, COBLL1, ARHGEF2, TDRD3, NPHP4, NWD1, TACR3, PDE3A, FAABTP, AKR1C4, NEURL4, RXFP2, SLC52A2, CECR2, SETD2, POT1, ZSCAN1, KMT2D, MKS1, TXNRD3, DIDO1, DIXDC1, ABCB1,
COL15A1, KCNMB2, STYXL2, CCDC102A, DPP4, KRT4, KIF13A, RTL9, TMEM222, CBX2, ADRM1, CCDC40, GUF1, NALF2, ZNF536, PGBD2, ZNF479, DBF4B, TMTC2, HTR2C, CEBPD, TEX14, NBPF12, MTMR9, COL4A6,
CD44, WDR59, PNMA5, PIGZ, POLA2, CEP131, SLC10A2, DMD, CNN3, RABL6, MYH1, PRB3, SRSF4, PLN, ARHGEF40, PCDHA3, L3MBTL4, POC5, MGA, TRPM2, NALCN, BZW1, CFTR, TATDN3, NCKIPSD,
USP15, POLN, PDXDC1, CNBD1, SCYL3, THOC2, PLEKHA6, TMEM106B, SPIRE2, NPAS4
